# MP_FAILURE_OF_BONE_RESORPTION

Organism: Mus musculus
Source: MSigDB 2026.2.Mm, Mammalian Phenotype Ontology

inability to degrade the organic and inorganic phases of bone by absorption, usually by the abnormal function or by absence of osteoclasts

Members (5):
Cnmd, Col1a1, Csf1r, Ostm1, Tcirg1

Exact source: MP:0000064
